# Frontotemporal Dementia

Organism: Homo sapiens
Source: Comparative Toxicogenomics Database

Marker or mechanism genes (4):
- CHMP2B (charged multivesicular body protein 2B): PMID 16041373
- GRN (granulin precursor): PMID 21454553, 22028881, 24569924
- MAPT (microtubule associated protein tau): PMID 10802785, 11117542, 11912108, 16495328, 9641683
- PSEN1 (presenilin 1): PMID 11094121

Identifier: MESH:D057180
